intermediate stratum of r5Ve
Mus musculus, Enrichr library Allen Brain Atlas

Set type: genes expressed above or below the brain average in a brain structure
Resource: http://www.brain-map.org/

Up-regulated or higher (301):
Spmap2, Itpkb, Ankrd28, Exosc1, Fut9, Acad9, Pde7a, Lipt2, Yars1, Crat, Golim4, Gja3, Slco2b1, Nkrf, Ddx52, Oat, Rxfp4, Cep164, Cavin4, Abraxas2, Cyp7a1, Gsdmd, Pard6a, Mrps18c, Mmel1,
Eral1, Znrf4, Slc35b3, Csgalnact2, Ca1, Recql4, Zfp319, Pcyt1b, Urb2, Znhit1, Rd3, Ttbk2, Ttk, Ampd2, Lin52, Nsmaf, Cdkl1, Plekha8, Gmpr, Or8d4, Slc16a1, Klk7, Ddx59, Cd151, Dmxl1, Tyms,
Plekhh2, Rpp14, Pals1, Fyttd1, E4f1, Lgals2, Septin2, Pank2, C4ORF33, Pax8, Fbxo40, Cog7, Ankrd34b, Ddx47, Spr, Tgif1, Osbpl7, Lims1, Bcl6b, TAS2R60, Nfyc, Dach2, Rrm1, Kcnd1, Hmx1,
Mrps10, Batf, Tcirg1, Pikfyve, Lrrc69, Fastkd1, Rnf152, Hhatl, Drc2, Tmem87a, Ubd, Fancm, Abca13, Ccdc51, Syt3, Slc25a40, Agpat3, Hectd3, Slc25a15, Msh2, Klhdc7a, Ppip5k2, Lrrc27, Ms4a5, Ghrh,
Brf2, Jak3, Mettl15, Msgn1, Trmu, Tubb1, Art5, 2510039O18Rik, Vegfd, Stx17, Pcolce2, Ifit2, Slc24a1, Tspan12, C2ORF43, Ubr1, Sdr39u1, Stk31, Dipk1a, Gsdme, Lsp1, Atp1b4, Dnmt3b, Zfp3, Armcx6,
Ostn, Galnt12, Gadd45gip1, Fdx1, Gtf3c6, Esrrb, Mrpl18, Taf5, Dcun1d4, Fsip2, Pofut2, Tmem207, Tc2n, Slbp, Ermp1, Lrba, Kdm5d, Phox2a, Ypel1, Kyat3, Tmem208, Fmo3, Gjb1, Asb14, Agap1,
Ttc27, Kcna7, Dmgdh, Art3, Pigb, Or6f1, Nod1, Zbtb49, Arhgef37, T, Acbd3, Mavs, Rida, Ccdc13, Washc3, Ca5a, Bpifc, Klf1, Pstk, Avl9, Scgb3a1, Slc4a8, Fst, Fhdc1, Ing1,
Cln8, Adgre1, Ttc9c, Zdhhc19, Ube2r2, Adam17, Azgp1, Nap1l4, Pcdhb1, Cldn16, Glrx3, Mia2, Nprl3, Tbc1d15, Apoo, Phox2b, Slc10a6, Svopl, Mecom, Zfp654, Pla2g4a, Iars2, Mif, Srp68, Prkar2a,
Trim72, Mre11a, Slc22a5, Plaat1, Ric3, Dis3l, Rnaseh1, Uqcr10, Rnf128, Rinl, Spag4, Rbms1, Nup205, Skp2, Or10w1, Patz1, Gimap1-gimap5, Acp6, Mrpl47, Ubxn8, Pid1, Tyw2, Mcf2, LOC100505478, Sec31a,
Rabgap1, Xirp1, Rdx, Wnt6, Mrm1, Enpp4, Dbh, ZNF804B, Scrib, Kcnj1, Dock11, Gas2l1, C10ORF88, Ethe1, Eif5, Megf11, Helq, Bcl2l14, P2rx5, Sox21, Prr18, Tmem39a, Fanca, Abcc2, Lamtor2,
Scaper, Gata1, Rnd2, Tbc1d2b, Prmt3, Tlr8, Trim7, Kifc3, Esrrg, Tmem209, Stard9, Plekhn1, Usp8, Senp5, Mbnl1, Btnl9, Lipe, Tex2, Klrd1, Sox11, Ogdhl, Fam135a, Krt73, Hmgxb3, Slc7a7,
Tlr5, Shc4, Sall4, Ercc8, Gpx2, Tigd4, Ercc5, Gstm3, Gga3, Pycr2, C14ORF80, S1pr4, Dmbx1, Brs3, Rassf4, Tonsl, Pth, Trpv6, Tbx15, Qrsl1, Tmem61, Odf1, Pde12, Plcd4, Gem

Down-regulated or lower (300):
Wt1, Icam5, Syt1, Gpr132, Polr3f, Taf12, Cyyr1, Sqor, Gphb5, Rnpc3, C10ORF54, Igsf9, Fancc, Med7, Srpx2, SERPINA1, Tmem164, Wdr25, Grhl1, C1qtnf3, Rlbp1, Tnrc18, Exoc6, Ubxn2a, Mbl2,
Ramp1, Fcrl1, Tmem144, Eif4ebp2, Marveld3, Trdn, Nrap, Reep3, Amacr, Inpp1, Cyria, Tmprss11e, Casp8, Epor, Pou4f2, Gdf6, Cog8, Nkd1, Arhgap1, Ccng1, Dnase1l3, Rasl11a, Fermt1, Ebp, Lysmd3,
Sgce, Bcl2l10, Emcn, UGT1A3, Fabp7, Mid1ip1, Mfng, P2ry10, Rfx3, Slc17a4, Serpinb11, Cxcr1, Cldn8, Lsm6, Hsd17b4, Adam2, Pdx1, Myod1, Tmem119, Rcc1, Tnfrsf11b, Xpo1, Armc5, Lrrc18, Nxph3,
Herc1, Tbc1d10a, Fgg, Pnliprp2, Gfpt2, Nedd4l, Sh3bp2, Or10s1, Sypl2, Etaa1, Mpo, Ambn, Lyplal1, Rln1, Utp23, Amn, Rassf1, Lhx6, Naa35, Kri1, Eif3m, Sebox, Sec63, Llgl2, Xrcc2,
Ttll3, C1ORF54, OR2T8, Trim47, Senp1, Spint1, OR11L1, Ccdc27, Cbx2, Olah, Eddm3b, Plb1, Aqp3, Marchf1, Plek2, KIAA1598, Wdr64, Ccnb1, Nox4, Adsl, Gsta3, Lix1, Pof1b, Etv4, Lipg,
Rnase12, C11ORF84, Ciao3, Ssr3, Lrrk2, Peli1, Ccdc7a, Col22a1, Vax1, Cnga2, Aup1, Mtx1, Gnmt, Rbm39, Cyp26a1, L3mbtl3, C1qtnf2, Aco1, Dclre1b, Ucma, Lrrc40, Gldc, Plxnc1, Rbm44, Slc16a13,
Gldn, Plekhg6, Lhx2, Lect2, Ndufb11, Pla2g3, Ppwd1, Tecpr1, Slc7a11, Fgd6, Rcn3, Efhd1, Mettl22, C2ORF50, Nfu1, Zswim1, Enox1, Spink1, Marveld1, Kras, Hs1bp3, Slc33a2, C19ORF25, Slc66a1, Ttc8,
Cwf19l1, Fblim1, Nemp1, Pde6a, Zfp422, P3h3, Tnfrsf13c, Plac1, Actl9, Ncaph, Myoz1, Frmd6, Rbp4, Polr2d, Cd86, B3gnt3, Lpcat3, Gdf2, Mylip, Mrgprx2, Esm1, Foxh1, Cybb, Smc4, Krt8, Tlcd4,
Tmem213, Mogat2, Mlf2, Or4k2, Ccn4, Spata4, Bhlha15, LOC100132146, Igfbp1, Serpina10, E2f2, Rnase13, Gbp7, Mab21l3, Fbp2, Cinp, Rnf144b, Lyg1, Mgat1, Zfpl1, Psmb8, Mmp3, Cytip, Uqcrq, Ube2h,
Wdr5, Snrnp70, Cd300e, Sla2, Zc3h10, Necap2, Tom1, Epsti1, Ifit1bl2, Pnpla1, Chst9, Smc5, Gin1, Crp, Or56a3, Plec, C1QTNF9B, Or5i1, Uhrf1, Hoxc12, Ccnl2, Alg3, Matn4, Cav3, Sell,
Rfx6, Myom3, Pou4f3, Nupr1, Astn1, Sytl4, Efcab5, Adam18, Slc16a11, Osgep, Mcm3, Zscan20, Ppef2, F10, Dgkg, Pcdhgb6, Sergef, Aadac, Nop16, Sectm1b, Rhcg, Zcchc9, Mageh1, Adamts8, Lsm11,
Svbp, Kcnj2, B3galnt1, Rabl2, Catsperg2, Sardh, Prss23, Lsm2, Hsd3b7, Arg1, Klk12, Tspan10, H2ac15, Rfesd, Rad51ap1, Rab5c, Wdr38, Unk, Rbm4b, Lif, Tmem95, Or52i2, Cybrd1, Spam1
